Organism: Homo sapiens
Source: Enrichr library Azimuth Cell Types 2021
Set type: marker genes of a cell type
Resource: https://azimuth.hubmapconsortium.org/

Genes (10):
- ADAMTS19 (ADAM metallopeptidase with thrombospondin type 1 motif 19)
- CALB2 (calbindin 2)
- COL9A1 (collagen type IX alpha 1 chain)
- KCNH8 (potassium voltage-gated channel subfamily H member 8)
- NELL1 (neural EGFL like 1)
- NR2F2 (nuclear receptor subfamily 2 group F member 2)
- NR2F2-AS1 (NR2F2 antisense RNA 1)
- SCML4 (Scm polycomb group protein like 4)
- SLC6A11 (solute carrier family 6 member 11)
- VIP (vasoactive intestinal peptide)

Set: VIP+ SCML4+ Layer 1-2 GABAergic Neuron CL0000617
